Organism: Mus musculus
Source: miEAA, miRTarBase mature

microRNAs (1):
mmu-miR-24-3p

microRNA set: Rab31
